Phenotype: retroesophageal right subclavian artery
Species: Mus musculus
Database: Mouse Genome Informatics, Mammalian Phenotype annotations of single-gene genotypes
Description: the subclavian artery aberrantly originates from the aortic arch distal to the origin of the left subclavian artery, i.e., it is the last branch of the aortic arch
Identifier: MP:0004160
Synonyms: arteria subclavia lusoria; retro-esophageal right subclavian artery; retro-oesophageal right subclavian artery
Parent terms: is a aberrant origin of the right subclavian artery

Genes whose perturbation gives this phenotype (23):
- Brd2 (bromodomain containing 2): Brd2<em1(IMPC)Wtsi>/Brd2<em1(IMPC)Wtsi>
- Chrd (chordin): Chrd<tm1Emdr>/Chrd<tm1Emdr> PMID:12810603
- Chtop (chromatin target of PRMT1): Chtop<tm1a(EUCOMM)Wtsi>/Chtop<tm1a(EUCOMM)Wtsi>
- Cmip (c-Maf inducing protein): Cmip<tm1a(EUCOMM)Wtsi>/Cmip<tm1a(EUCOMM)Wtsi>
- Col4a2 (collagen, type IV, alpha 2): Col4a2<em1(IMPC)Wtsi>/Col4a2<em1(IMPC)Wtsi>
- Del(16Dgcr2-Hira)1Rak: Del(16Dgcr2-Hira)1Rak/+ PMID:11239417
- Eya1 (EYA transcriptional coactivator and phosphatase 1): Eya1<tm1Rilm>/Eya1<tm1Rilm> PMID:21364285
- Fbln1 (fibulin 1): Fbln1<Gt(XST011)Byg>/Fbln1<Gt(XST011)Byg> PMID:18538758
- Gbx2 (gastrulation brain homeobox 2): Gbx2<tm1.1Mrt>/Gbx2<tm1.1Mrt> PMID:15996652
- H13 (histocompatibility 13): H13<tm1b(KOMP)Wtsi>/H13<tm1b(KOMP)Wtsi>
- Hoxa1 (homeobox A1): Hoxa1<tm3.1Mrc>/Hoxa1<tm3.1Mrc> PMID:21940751
- Kat6a (K(lysine) acetyltransferase 6A): Kat6a<tm1Avo>/Kat6a<tm1Avo> PMID:22921202; Kat6a<tm1Avo>/Kat6a<+> PMID:22921202; Kat6a<tm2.2Avo>/Kat6a<+> PMID:22921202
- Ltap1 (lipid transport auxiliary protein 1): 4933434E20Rik<tm1a(EUCOMM)Wtsi>/4933434E20Rik<tm1a(EUCOMM)Wtsi>
- Myo9a (myosin IXa): Myo9a<tm1b(EUCOMM)Wtsi>/Myo9a<tm1b(EUCOMM)Wtsi>
- Nsun2 (NOL1/NOP2/Sun domain family member 2): Nsun2<tm1a(EUCOMM)Wtsi>/Nsun2<tm1a(EUCOMM)Wtsi>
- Pax3 (paired box 3): Pax3<Sp-1H>/Pax3<Sp-1H> PMID:2619088
- Prmt7 (protein arginine N-methyltransferase 7): Prmt7<tm1a(EUCOMM)Wtsi>/Prmt7<tm1a(EUCOMM)Wtsi>
- Rala (Ras like proto-oncogene A): Rala<tm1a(EUCOMM)Wtsi>/Rala<tm1a(EUCOMM)Wtsi>
- Sec24b (SEC24 homolog B, COPII coat complex component): Sec24b<krb>/Sec24b<krb> PMID:20215345
- Tbx1 (T-box 1): Tbx1<tm1Bem>/Tbx1<+> PMID:11239417; Tbx1<tm1Bld>/Tbx1<+> PMID:22921202; Tbx1<tm1Bld>/Tbx1<tm1Bld> PMID:11971873; 1 more
- Tcf7l2 (transcription factor 7 like 2, T cell specific, HMG box): Tcf7l2<tm1a(EUCOMM)Wtsi>/Tcf7l2<tm1a(EUCOMM)Wtsi>
- Tfap2a (transcription factor AP-2, alpha): Tfap2a<tm1Will>/Tfap2a<tm1Will> PMID:11744375; Tfap2a<tm1Hsv>/Tfap2a<tm1Hsv> PMID:11744375; Tfap2a<tm1.1Hsv>/Tfap2a<tm1.1Hsv> PMID:11744375
- Vegfa (vascular endothelial growth factor A): Vegfa<tm1Pec>/Vegfa<tm1Pec> PMID:12539040; Vegfa<tm4Pec>/Vegfa<tm4Pec> PMID:12539040
